Organism: Mus musculus
Source: TFLink, small- and large-scale evidence

Targets (1):
Nectin4

Transcription factor: Irf6 (interferon regulatory factor 6)
